PMC6288855-12864 2018 5193 MOESM2 ESM.xlsx-Tab S2 Top100 UP Surv Marker g-GENE ENSEMBL ID
Homo sapiens, Enrichr library Rummagene signatures

Study: PMC6288855
Set type: gene sets mined from supplementary tables of open-access papers
Resource: https://rummagene.com/

Labelled up (100):
- ADAMTS6 (ADAM metallopeptidase with thrombospondin type 1 motif 6)
- LAMP5 (lysosome associated membrane protein 5)
- ITGA5 (integrin subunit alpha 5)
- NOTCH3 (notch receptor 3)
- PRKD1 (protein kinase D1)
- BTBD19 (BTB domain containing 19)
- AKT3 (AKT serine/threonine kinase 3)
- TM4SF1 (transmembrane 4 L six family member 1)
- ARHGAP29 (Rho GTPase activating protein 29)
- COLEC12 (collectin subfamily member 12)
- CAPRIN2 (caprin family member 2)
- BICD1 (BICD cargo adaptor 1)
- SIX4 (SIX homeobox 4)
- CDKN2B (cyclin dependent kinase inhibitor 2B)
- TLCD5 (TLC domain containing 5)
- LAMC1 (laminin subunit gamma 1)
- ITGB5 (integrin subunit beta 5)
- C5AR1 (complement C5a receptor 1)
- FN1 (fibronectin 1)
- NEK7 (NIMA related kinase 7)
- CD59 (CD59 molecule (CD59 blood group))
- SFRP2 (secreted frizzled related protein 2)
- PDLIM3 (PDZ and LIM domain 3)
- AHNAK2 (AHNAK nucleoprotein 2)
- NRP2 (neuropilin 2)
- PABPC4L (poly(A) binding protein cytoplasmic 4 like)
- SLIT2 (slit guidance ligand 2)
- RUNX2 (RUNX family transcription factor 2)
- MAP1B (microtubule associated protein 1B)
- TPT1P8 (TPT1 pseudogene 8)
- DCBLD2 (discoidin, CUB and LCCL domain containing 2)
- LRRC8A (leucine rich repeat containing 8 VRAC subunit A)
- TPT1 (tumor protein, translationally-controlled 1)
- HSPA1A (heat shock protein family A (Hsp70) member 1A)
- LAMA4 (laminin subunit alpha 4)
- LEMD1 (LEM domain containing 1)
- SLC20A1 (solute carrier family 20 member 1)
- CYBRD1 (cytochrome b reductase 1)
- KANK4 (KN motif and ankyrin repeat domains 4)
- NRP1 (neuropilin 1)
- RABGAP1 (RAB GTPase activating protein 1)
- GEM (GTP binding protein overexpressed in skeletal muscle)
- PTPN14 (protein tyrosine phosphatase non-receptor type 14)
- SLC35G2 (solute carrier family 35 member G2)
- SCG2 (secretogranin II)
- DUSP5 (dual specificity phosphatase 5)
- TAGLN (transgelin)
- CYP1B1 (cytochrome P450 family 1 subfamily B member 1)
- ABLIM3 (actin binding LIM protein family member 3)
- THBS2 (thrombospondin 2)
- CDKN2A (cyclin dependent kinase inhibitor 2A)
- RHOD (ras homolog family member D)
- GPX3 (glutathione peroxidase 3)
- MINDY2 (MINDY lysine 48 deubiquitinase 2)
- POSTN (periostin)
- CD36 (CD36 molecule (CD36 blood group))
- GADD45B (growth arrest and DNA damage inducible beta)
- DZIP1 (DAZ interacting zinc finger protein 1)
- GLRB (glycine receptor beta)
- LCA5 (lebercilin LCA5)
- MICU3 (mitochondrial calcium uptake 3)
- CAMSAP2 (calmodulin regulated spectrin associated protein family member 2)
- FLNA (filamin A)
- SRPX (sushi repeat containing protein X-linked)
- PTTG1IP (PTTG1 interacting protein)
- CST6 (cystatin E/M)
- SPARCL1 (SPARC like 1)
- SCEL (sciellin)
- AKAP12 (A-kinase anchoring protein 12)
- GULP1 (GULP PTB domain containing engulfment adaptor 1)
- TNS1 (tensin 1)
- VAT1 (vesicle amine transport 1)
- EMP1 (epithelial membrane protein 1)
- PCSK5 (proprotein convertase subtilisin/kexin type 5)
- HOXB2 (homeobox B2)
- SCHIP1 (schwannomin interacting protein 1)
- CSGALNACT2 (chondroitin sulfate N-acetylgalactosaminyltransferase 2)
- MLLT11 (MLLT11 transcription factor 7 cofactor)
- PLN (phospholamban)
- SERPINE1 (serpin family E member 1)
- LATS2 (large tumor suppressor kinase 2)
- ANXA1 (annexin A1)
- CCN1 (cellular communication network factor 1)
- FABP4 (fatty acid binding protein 4)
- SLC2A14 (solute carrier family 2 member 14)
- RGCC (regulator of cell cycle)
- NPR3 (natriuretic peptide receptor 3)
- WWTR1 (WW domain containing transcription regulator 1)
- SUGCT (succinyl-CoA:glutarate-CoA transferase)
- NID1 (nidogen 1)
- SLC2A3 (solute carrier family 2 member 3)
- RGS2 (regulator of G protein signaling 2)
- CALB2 (calbindin 2)
- FOXC1 (forkhead box C1)
- MAP4K4 (mitogen-activated protein kinase kinase kinase kinase 4)
- PTPN12 (protein tyrosine phosphatase non-receptor type 12)
- UGCG (UDP-glucose ceramide glucosyltransferase)
- FRMD6 (FERM domain containing 6)
- ARL4C (ARF like GTPase 4C)
- PIM1 (Pim-1 proto-oncogene, serine/threonine kinase)
